Organism: Rattus norvegicus
Source: Rat Genome Database disease ontology annotations
Evidence codes: ISO sequence orthology

Genes annotated directly (1):
- Krt5 (keratin 5): ISO from OMIM; ISO from ClinVar PMID:16786515

Disease: Dowling-Degos Disease 1
Identifier: DOID:9006734
Synonyms: DDD1
Parent terms: is a Dowling-Degos disease
